Organism: Homo sapiens
Source: miEAA, miRTarBase mature

microRNAs (1):
- hsa-miR-335-5p

microRNA set: NAALAD2
